# superficial stratum of THyB-I

Organism: Mus musculus (genes given as human orthologs)
Source: Harmonizome dataset Allen Brain Atlas Adult Mouse Brain Tissue Gene Expression Profiles
Set type: tissue
Association: gene-tissue associations by differential expression of gene across tissues
Measurement: gene expression by in situ hybridization

High expression (1374):
ADAMTS8 KIF17 LRRC45 GPR62 CARD11 FOXM1 AFF4 ACCS TYK2 REC114 DDX5 NIT2 RBM4 CHD4 PRMT6 PCBD1 SET TRHDE DCBLD1 P3H4 POLR2C EYA4 PJA1 UCKL1 MRPL24
PLCD1 ACSS1 TUBB2A SPON2 PDIA2 HNRNPM ANGEL2 CANX GPR35 MAP3K8 CORO1C RAD51AP1 TIMCC KCNV2 NCSTN ENTPD6 SARDH FOXJ3 CYB5D2 ALDH1L1 MSRB2 USP16 SLC2A4 CXCL17 PTDSS2
IDO2 KIN RFX1 WASHC1 CALML5 TMEM59L KLK3 IL17RB TNPO3 LANCL1 TIMM50 BSPRY GTF2H1 U2AF2 NADSYN1 ATXN10 MATCAP2 ZDHHC20 NICN1 ZNF672 ABCG2 SENP6 ING4 PHTF2 CD1D
DPM3 CNPY4 MATR3 RPS28 ZC2HC1B ZBTB24 MPO RECQL5 TEFM ATF3 MTF1 LSM10 MEGF6 UNC119 OBSCN DRC4 ARG1 CWC25 PCTP SLC1A4 TRIR HGFAC FANK1 TNK1 TXNDC11
TRIM63 TRIM39 RPS23 VAT1 RNASE4 FBXL5 RBM11 SPATA4 CCDC6 CCDC181 FBXL4 ADISSP RSU1 ATG7 WNT6 DENND10 GSTM4 MCMDC2 TNRC6A MEIOC CLDN22 MPG KIF18A STK11IP OSTC
TOX4 FRG1 EPCIP APPBP2 RPS26 SLAMF9 METTL21A RHBDD2 DEPDC1 ARHGAP36 ALKBH3 LTB4R HCK LRRN4CL FIBP MRPS18C RIOK2 MKNK1 DNASE2 FGF3 SMAD2 DDX39B MORN4 ARPC1B KERA
TMEM161B DUSP29 CINP DUSP19 PRND IFIT1B RNASE10 GLE1 RIOK1 MGAT1 TM9SF1 RIPK3 HDC MAPK12 PLSCR1 IGF2BP1 TMEM218 XXYLT1 GOLT1B EAF2 HOOK3 SSBP4 RESP18 ARHGAP22 SPACA4
RAB24 INTS9 RAD51B RBM17 RPL12 SLC5A2 RALGPS2 INSL5 BSX LOXL3 TMEM38B RAB23 TAOK3 NATD1 USP1 CDK18 PCDHGA12 RFC4 ZNF275 RASSF6 BPIFB1 SLC26A8 MAJIN PRR5 ALPI
TXN2 EXOSC5 MTSS2 KICS2 EIF3M GSTA3 CLEC10A POLR1G ARMC8 NUCB2 TUBG2 MAPKAP1 DHX57 PACRGL TICRR ARL10 RNPS1 NKG7 FEZF1 TOP3A AMACR LHFPL4 CCNB1 CFAP68 SPMIP3
SLC26A6 UNG FAM53A ANAPC4 DCXR PFDN5 TP53BP1 NOC2L TRIM25 SDHAF2 HIRIP3 UCK2 CRP C2orf76 DLX1 HEMGN VMA22 MTTP CDC73 GBA1 LRRC40 CCDC93 CLDN6 HLA-DQA1 TMEM53
CWC15 CD96 NOP56 HAUS8 GPN3 RPS16 TCEAL6 ARPC1A MARS1 ABHD14B STAT5B SMIM14 RHPN1 VPS53 RPA3 MIER2 D2HGDH MTMR10 SMC2 P3H1 SESN2 TMEM208 MYCBP2 IFRD2 EMILIN1
BIK HAO1 CHAD MLC1 PPCDC ACP2 PCSK1N CST7 FCRL5 DNAJC16 GPRASP3 CLDN10 FAM199X MRNIP RAX ZC3HC1 LMAN2L EIF4A1 EPN2 BPIFA1 PABPC4 FASTKD5 PEBP4 MAIP1 MED27
ATG10 UBL4B GABRB1 SGSM1 PCCA PCDHB14 SRSF11 AGRP PAN3 TMC6 DNAJC24 DEPP1 ZC3H8 L3MBTL1 DBR1 ARHGAP21 FAM32A AIMP2 TNFRSF11B PELI2 RAB27B MRPS18B SOFU1 PSMD4 TLR6
IPO4 MAPKAPK5 BHLHA15 NUPR1 MEPCE UBE2Q2 ARL6 SRMS PAFAH1B2 ANXA13 SLC28A2 BCS1L PAX9 MORF4L2 NCF4 HDGF SLX4 SNF8 SFPQ ESCO2 COMMD3-BMI1 SETD1A KASH5 CBR1 SLC15A2
FAM78A WBP4 SNU13 VN1R4 LMO1 GRINA CCS THBD CUL7 SLC16A14 CAMK2G VWA1 ACER3 PSMG2 LIAS REPS1 TRAPPC6B ADRB2 NR4A2 EMCN DDI2 DMTF1 TAPBPL SST TEX28
SEZ6L ISG15 GNAS GNGT2 IMPG1 CORO1A PPP4C UGT2B28 NR1H3 PKHD1 APOC4 AGPAT5 CETN3 TMPRSS11D CFAP58 CAV1 DUSP26 SLC25A32 GFI1 TMEM168 AAR2 VILL CMTR1 ANKRD49 PHF23
CRABP2 ETFDH TBC1D10A PAPSS1 WIF1 TRIM28 DHRS7C USE1 GRM8 B3GALNT1 HSF2 ABHD5 ISL1 MAGEB16 LARP7 GALNT11 CCDC106 TMEM253 BMP15 EPHB4 ARHGAP9 AKR1B10 HMG20B LRPAP1 TRAFD1
PADI6 GRAP2 LSM2 CD8B IL18BP C17orf58 ZNF276 F3 ANO1 BBOX1 ARSK CAAP1 CLRN3 ABCC12 CHGA CYP4F22 N4BP2L2 ARID4A CCDC138 ADAMTS2 C10orf71 CBX5 SLC9A6 TOR4A STN1
CTDSPL2 MUC13 FKBP3 CSNK1E ADH7 CD79A SH3YL1 ETS2 FBP1 MAPK8IP3 SLC4A1 CMSS1 USP50 KATNBL1 RNF139 ITM2A RNF138 CPSF3 TFAP2D GPN2 MRPS5 FGG KRCC1 CASQ1 DSG1
MANSC4 G3BP1 PLA2G2C ATRAID PDGFRB PLBD1 C19orf47 ZNF618 TNFRSF17 LRRC58 PICALM NUDCD2 TXNDC5 PUM3 CD300E BCAT2 DAPK2 MEGF8 SECTM1 MBD6 DCPH1 B4GALT3 SLC6A20 EMP3 UGT1A3
DCAF12L2 SLC5A3 COMMD10 POLD2 JADE1 EIF3I JARID2 EDN3 CSPG4 AMDHD2 EIF4A3 CYP1B1 SBNO2 FARS2 CD247 ABHD16A CXCL13 TSPAN12 ZBTB11 PLPP2 ASF1B RBMX2 RPL37A PPIH SLAMF7
OMA1 EP300 TRMT11 SCP2D1 TPPP3 GAST PKIG CASTOR1 C11orf24 ADAT2 TXNRD3 EVL SH3TC2 APOOL CD200 NMRK1 SCP2 GGT1 RETSAT MORN1 NAA80 CD209 RNF121 PSKH1 HORMAD1
HYAL1 PEX12 LOX YWHAB ADCY6 ENOX2 STX12 SLC61A1 ACOXL C1orf56 KMT5C VWA5A RALBP1 RPL5 LGALS9B EVA1A VPS11 TBXAS1 NHP2 TMED4 ISL2 RCC1 IGF2BP3 COL6A2 MYG1
TXNL4B SLC6A6 POLE2 TMUB1 CYP2E1 LIG1 ALDH1L2 PES1 PDIK1L ERMAP PDZK1IP1 MMS19 CYP39A1 MED7 SYNPO2L LAIR1 TAS2R42 CLTA CPA1 QPCT TMEM106A RFC3 AEBP2 KDF1 NAGS
LMBR1L EGFLAM GHRHR ESRP2 MTHFD2 SMG9 HTR3B STARD7 CREB3L3 IL17RD SDS SECISBP2 CCDC122 GTF2A2 NRSN2 GPR85 ERP44 C1orf198 CD320 RAB7B MACC1 GABRQ PCDH17 TGFBR1 SDC4
EBNA1BP2 METTL2A DPEP1 GAS1 JAG2 DNAJB12 LGALS2 ASB5 ELK4 ARHGDIG TASP1 SHISA2 KAT8 PLSCR4 PANX3 SLC7A6 DDX47 PCDHB5 FBXO8 UBE2F USP15 FLYWCH2 GGA2 FABP3 MRM2
RTCB ECE1 BEX1 PLEKHF1 CHD2 PAFAH2 C8orf33 RPS21 XPC BEX4 RNF135 KIF24 CCN4 MYCBPAP MAGED2 TFAP2C ZSCAN10 DET1 SLC24A1 GDF2 HAUS4 HACL1 NUP42 GRAMD1A SH3KBP1
MACROD1 KDM4B ITGA10 MOGAT2 CNTF MYO1C MARCO MCM4 RHOF SMC1B CCL22 DRAM1 NPL DERA ADI1 HARS2 MIOX SLA2 DNM2 SLC25A24 NECTIN2 CPN1 TNXB BIRC5 DHFR
TRIM38 CEP41 OR4M1 TMEM242 OR6S1 PLPP5 RNF170 AAMP CD3G DAXX CDK20 BRD1 VPS37C TBX19 TOP3B EBP CMTM8 SORCS3 RALGDS WDPCP COL5A2 RBPMS2 SFXN2 MACROH2A1 LARS2
METTL6 FBLN1 GPC4 FAM89B C19orf53 GPAT2 LCK ART4 PPM1G CMBL GRHL1 HSP90B1 C1QL4 VTN DCAF7 RGS7 CDK4 LSM14A PDLIM7 TMEM144 ISYNA1 POU2AF1 ALDH2 STAMBPL1 CLCC1
PIEZO2 BCL3 NFIL3 PAPOLA SLC38A7 ZFYVE1 PHOSPHO2 FGL1 CMKLR2 AAAS PKP1 CLCF1 NUP58 HOXD10 MYOF USB1 DDIT4L TSR3 TRRAP FASLG PIWIL4 ABCB7 ALOX12B ICAM4 DMWD
FAM114A2 ZNF2 ASPDH HSPB7 TFCP2 AKAP3 RPS24 DAPL1 VNN1 PTS LIPK PRKAG2 PTPRO IDNK NDUFA12 PRKAB1 ENG SERP1 NXPH3 TRAPPC2 CCNB3 BRD8 SOX4 BORCS7 CIAO3
BCL2L10 SNX11 LUC7L LIN28B ABCC9 PTPN23 CENPF CLU NR2E3 E2F1 CENPO TRIM47 BPIFA2 LAT MAFK PGR CREB3L1 SLC30A5 CRIPTO MND1 PLA2G4A NFX1 MYL6B PSMG3 MATN1
FCHO2 ZNF518B DENND1C NEK5 VWA2 TMEM205 TRARG1 RIPPLY3 ASB4 SCARA5 TCEA2 GTF2F2 SERPINA1 LCN8 CAPNS1 SSR4 EPB41L5 IAH1 SLC5A11 GRHPR ZNF263 RWDD2B NYNRIN TASL SIX1
ITFG1 CDCP1 SAV1 TAF1A SLC3A1 TDRD3 ZSWIM3 POMC MICAL3 RASGRF1 SFT2D2 ADCK5 KIF2C SPAG11B HEATR6 OLFML2B FAM20A PSMB8 SSR3 RIN2 COX7A2 GBP4 TTLL9 IL38 WDR6
CYB561D2 MANSC1 ZNF623 STEAP3 PDK4 FNDC3A RNF180 LEFTY1 ZNF469 PAK3 TMEM125 SRD5A2 FOXS1 TMEM176A JAG1 RGS3 RCAN1 TREX1 MOSMO MFSD6L TMED3 LCMT1 STXBP6 CD302 OPRL1
RPL6 DOCK7 CHAF1A NPY1R CHPT1 SOST NAT1 PARP9 SPEF1 RNF128 ZFP36 NIPSNAP3A HYCC2 SLC34A2 RUSC1 UPP2 SESN3 CD86 MYLK ALDH9A1 GLYR1 C1orf35 FCGR2A INMT REEP3
DCDC2 CANT1 COMMD5 RLBP1 GRN NTMT1 NPFF OAZ1 PGM2 FBXO2 GPX6 AP4M1 NUDT1 CHIA SLC47A1 SHOC2 CLPB NKIRAS2 HDGFL3 BTG3 USP27X ABHD4 TRIP4 KTI12 SMG5
TMCO4 CASP8 GALNS TUT1 IL21 RERE COL4A3 PILRA TRMT2A ZXDC IL13RA1 NLRX1 SLC35F6 CDKN2C CSPG5 FBXO4 PDK3 HPCAL4 CMTM7 DNASE1L3 NEU3 GFPT2 SHISA4 LAMB2 RPAP2
ISM1 A1CF ERLIN2 EPYC MTRF1L COL2A1 RTL4 FNIP2 LEPR DEPDC7 RAB27A RASSF1 TMEM120A PLEKHA8 MORN5 ARL6IP1 MIB2 SSH1 SERPING1 ZCCHC12 LZTFL1 MAGEL2 KRT7 GTF3A CD226
HES7 NFYC WBP1 ATAT1 BET1 PPAN CAPN9 SLC6A18 DUOXA1 GUF1 VIL1 SAMHD1 NPDC1 FAM162A CCSER1 SYTL4 MKLN1 SOCS2 CRIP3 FABP5 ITLN1 MRPS23 MEF2B FSHB PCDHGA6
SIGLECL1 EFCAB7 TNFSF14 LAMP3 CYP1A1 ADCY7 SPATS2 TMEM160 EMC3 LRRC42 GGCX NEMP1 VTI1B C2 SLC6A11 EGF MRPS11 RNF40 BARHL2 GTPBP10 RTN4RL1 ARHGAP35 SHQ1 ATP6V0A4 HOOK2
CISD2 KRT14 DND1 IZUMO3 FIBIN SUSD1 FXYD6 ZNG1A FOLR2 DEGS2 POP1 NLE1 GTF2A1L TP53RK BTN1A1 BNIP2 RPL8 ME2 KDM8 DCAF17 NHLH2 ARF6 AR TOR1B DPYD
TMEM128 CALR3 PLEKHO2 FLOT2 SLC17A2 HNRNPD TMEM219 PDE6A TOR1A AGTR1 CD5 B3GNT3 DOP1B RUFY4 NCAM1 FBXL20 C19orf81 STYXL1 PEG10 ARL2BP BEX3 SRBD1 CCDC51 SNX20 SEC31B
TRIM6 GPR84 DPH6 SLC16A10 DNAJC11 CEACAM20 POLR2B GCGR YTHDF2 FBXL13 SYK MAOB PCF11 CDKN1A RAB17 CDK15 ARID3A IL17F BAZ2B COG2 EIF3B IFT52 COL25A1 PDILT MAEL
RSRC1 PDE4B PWP1 MARVELD2 AQP9 BCL2L14 KRT73 MMAA FMO1 SMPD2 RPS13 AMFR ARHGAP24 CADM1 CDH3 LIN9 NIBAN1 BEND5 METTL18 FAM178B RPS19 PXN OSR1 PSAP RBBP8
TATDN2 CNGA2 UBE2L6 ERP29 JPT1 CRIP1 MED9 WDR77 CFD CALB1 CRTAP EXOSC7 KLHL5 CLEC7A GET3 CDH2 PIK3C2G BTC CIDEB NCK2 NOL11 PDIA5 SLC35A1 MTARC1 PELI1
RBL1 GK2 SYT5 STX3 GPC2 ENTR1 RHBDL1 ZC3H12D USP21 EFNA5 FABP12 NPHS2 SKAP1 NLRP5 GNRHR GFRA3 TATDN1 POLR3E EIF3A MRI1 DCAF13 UPK3B ADGRL2 GJB2 BAIAP2L1
DMRT2 PRKCZ CFAP418 PARD6G EPO MLPH ASCL1 CDX1 UBE2T CYP26A1 CMTM3 CCN5 TXNRD2 MELTF PRDM6 NTRK2 CDKAL1 CYP1A2 VCPKMT C5orf46 LOC81691 FBXL8 GPC3 MOSPD1 MED12L
NUBPL EXOC6 NUBP2 MAPT PHKA1 UBL5 GPX3 SEC16B METAP1D RNF130 GLMP PHF12 BRD3 PLXNB2 CRYZ CFAP410 AUP1 FANCC MATK KCTD5 NANP FOXB1 PLA2G15 CD2AP IFITM3
SYAP1 HIP1 GPX7 RPS6KB2 WDR31 MMP3 IL6R TTC24 AARSD1 RRAS2 PNMT AHSG GOLGA5 GNG4 INPP5D LAP3 SCPEP1 SNCAIP BAMBI RGP1 MED31 NDUFV3 HEATR1 GMDS SYCN
ODF4 TMEM186 STMN3 RSPH4A ILKAP GBP6 PCYOX1 MRPL12 CHMP4C TRIM17 C9orf152 ISG20 GCAT FAM219B DBNL MAGT1 GCLC FADS1 TRIM68 S100PBP RBM12 L2HGDH PMS1 C22orf23 TOM1
RPL7L1 DNAAF11 UHRF1 NGFR C3orf38 RCOR2 ERLIN1 KCTD11 SLC7A11 ARL8A CACUL1 CAVIN2 KRT34 CD5L TCTA TAT PIGF S100A14 GNMT LZTS3 SH3PXD2B FKBP11 GCNT1 ELOVL3 DNAH1
MPZL2 CBX2 FAM217B SLC30A2 RNF133 CPA5 NUP155 USP11 GLO1 CDK7 VSIG1 SPATA9 ENKD1 LCOR ASPN CDCA3 WNT1 RUBCNL MIS12 TM9SF4 RGMB GPR37L1 PEX2 GTF2IRD1 TFB1M
FBXO32 FAAP100 TADA2A SLC19A2 EPHX1 SNRPA1 ENTPD1 MBNL3 ERI2 GTF2I EMC9 SIL1 UBXN2A EML6 CIZ1 YIPF4 CBX4 SPIC LAMC1 MEX3D NFATC1 FCER1G SPMIP5 PNCK

Low expression (248):
COX11, POLR3A, MECR, BAP1, GDAP2, EBF1, CEP126, HNRNPR, TMEM256, SOX9, KCNK9, RBP2, EIF1AY, NDUFB2, TP53INP2, ACBD5, PGK2, PDZD7, UFM1, RTP1, PSTPIP1, QRSL1, ZNF830, NEK1, ZMAT3,
RAD23A, PATE2, ZNF780A, TTLL8, LRRFIP1, SLC5A1, CCT3, SUPT4H1, DENND6A, GFOD1, ZNF641, FNDC10, MITF, SCN8A, FAR2, GSPT1, CCNG2, MAPK8, NRIP3, PPM1H, RMP64, MSRB1, HIRA, E2F8, ZSWIM7,
PSMD5, FEN1, ABCC8, SCFD1, SIN3A, TBC1D5, GPKOW, SCUBE3, EZH2, SEL1L3, NTN3, TMEM98, P2RY13, MPHOSPH8, KIAA0319, NUP85, TRIM23, PRPF40B, HAS3, SLC15A5, PDHX, NSMCE2, TAF5L, C4orf36, TRAPPC3,
RXYLT1, BNIP5, RBM3, C3orf18, SRARP, TP53I13, TIMM44, PLBD2, ZFAND4, MTHFS, OPRD1, IL1RAP, RASAL2, ATP5MK, FBXL17, WDR7, NOCT, TICAM2, TRAPPC8, CNOT11, NUDT7, C2CD5, RLIM, TH, MPV17,
FAM91A1, IL1RAPL2, NMNAT2, NT5M, FH, DEPDC5, BUD13, PEX16, TIMM29, INSIG2, TMEM25, NACC2, KIAA1549L, AGTPBP1, ADGRG1, GGPS1, OR11L1, TPRG1, FIBCD1, ANKRD52, APOO, RHOT1, ZNF502, CASP16P, RAB10,
SLC12A6, ACSL4, DSTYK, LBR, CREB1, MRPL3, TEDC2, SKIC8, PLEKHH2, CCDC87, BOD1L1, RBM26, HSD17B7, GALNTL5, C18orf54, ZNF729, SURF1, DAGLA, DPP8, E2F2, ABTB1, NCKIPSD, IFT88, FBXO42, XRN2,
MMP27, ATP5MG, CBX6, KRT12, PDCD1LG2, RWDD3, NDRG4, SRPK2, CCT5, LOC100652824, TNF, SUPV3L1, HCN1, SERPINA9, SNCB, ERCC3, ST6GALNAC3, LOC102723545, ZNF454, NFKBIB, CDH20, METTL3, ANKEF1, CTTN, PPP1R1B,
RAVER1, RABEP1, RAB33B, FBXO7, SMC3, ALLC, MEIS2, SRM, SCRT1, SH3GL1, OPCML, CCDC88A, TSEN2, BRMS1, INTS6, RNF6, PPIG, RALGPS1, PGS1, PCNX2, SMIM12, SPSB3, SOX8, KCNQ2, CNTN4,
MRPS18A, EPC1, PLEKHM2, GLRX, TXLNG, ZNF597, HARS1, AHCYL1, SLC2A6, NCOA1, EMX2, STAM, ERCC1, NFE2L1, ATG12, C14orf93, DUSP4, SERBP1, STEAP2, IFFO1, TXLNB, VPS36, SMAD1, ABCC5, AARS1,
TPPP2, RABGAP1, E2F5, THEM4, TRIM37, MYO18A, UNC80, CADM2, PLPBP, MED16, AKAP7, SCTR, TBC1D19, RALGAPA1, MIDEAS, UGGT1, ST3GAL3, ZNF398, ACSL3, ADGRG4, GJA8, CXXC5, PPARGC1B
